GO term: piecemeal microautophagy of the nucleus
Species: Canis lupus familiaris
Database: Gene Ontology annotations
Description: Degradation of a cell nucleus by microautophagy.
Identifier: GO:0034727
Synonyms: PMN
Parent terms: is a microautophagy; is a nucleophagy
Aspect: biological process
Evidence codes: IBA biological aspect of ancestor; IEA electronic annotation

Genes annotated directly: involved in, IEA (5):
ATG13, ATG4C, ATG7, ATG9A, SNX30

Genes annotated directly: involved in, IBA; IEA (13):
ATG12, ATG2A, ATG2B, ATG4A, ATG4B, ATG4D, ATG5, ATG9B, RB1CC1, SNX7, ULK1, ULK2, ULK3
